Organism: Mus musculus
Source: Enrichr library MGI Mammalian Phenotype 2017
Set type: genes associated with a phenotype

Genes (26):
Myo15a, Fzd4, Tmprss3, Cldn11, Ednrb, Mitf, Slc12a2, Tyrp1, Kcnj10, Apoe, Pou1f1, Pou3f4, Espn, Gjb6, Kcnq1, Scarb2, Fas, Mcoln3, Marveld2, Tmc1, KCNE1B, Col4a3, S1pr2, Ap3d1, Pax2,
Cdh23

Gene set: MP:0000048 abnormal stria vascularis morphology
